Organism: Homo sapiens
Source: GeneSigDB
Tissue: Leukemia
Study organism: Human
Platform: Custom cDNA Array
Source paper: PMID 15377468, Table21

Genes (29):
- AC010441.1
- ANKRD12 (ankyrin repeat domain 12)
- ARID5A (AT-rich interaction domain 5A)
- C1orf56 (chromosome 1 open reading frame 56)
- C6orf89 (chromosome 6 open reading frame 89)
- CAMLG (calcium modulating ligand)
- CDC42SE2 (CDC42 small effector 2)
- CRIP2 (cysteine rich protein 2)
- DENND6A (DENN domain containing 6A)
- ENTPD4 (ectonucleoside triphosphate diphosphohydrolase 4)
- EVI2A (ecotropic viral integration site 2A)
- FYN (FYN proto-oncogene, Src family tyrosine kinase)
- GSTK1 (glutathione S-transferase kappa 1)
- HSD17B4 (hydroxysteroid 17-beta dehydrogenase 4)
- JADE2 (jade family PHD finger 2)
- MAP4K1 (mitogen-activated protein kinase kinase kinase kinase 1)
- MMP24 (matrix metallopeptidase 24)
- MT1X (metallothionein 1X)
- PBX3 (PBX homeobox 3)
- PCCA (propionyl-CoA carboxylase subunit alpha)
- SLC75A1 (solute carrier family 75 member 1)
- SMARCD3 (SWI/SNF related BAF chromatin remodeling complex subunit D3)
- SRA1 (steroid receptor RNA activator 1)
- SSH2 (slingshot protein phosphatase 2)
- TBXAS1 (thromboxane A synthase 1)
- TES (testin LIM domain protein)
- TMT1A (thiol methyltransferase 1A)
- UQCRQ (ubiquinol-cytochrome c reductase complex III subunit VII)
- VMP1 (vacuole membrane protein 1)

Signature: Leukemia_Lindvall04_30genes_LowerExpression
Table 2. Genes with lower expression in AML with complex karyotype compared to in AML with normal karyotype 1According to NCBI (http://cgap.nci.nih.gov); 2Log2 scale
